deoxynucleoside kinase activity
Arabidopsis thaliana, Gene Ontology annotations

Catalysis of the reaction: ATP + 2'-deoxynucleoside = ADP + 2'-deoxynucleoside 5'-phosphate.

Identifier: GO:0019136
Parent terms: is a nucleobase-containing compound kinase activity
Child terms with annotated genes: thymidine kinase activity (2)
Aspect: molecular function
Evidence codes: IDA direct assay

Genes annotated directly (1):
- dNK (P-loop containing nucleoside triphosphate hydrolases superfamily protein): enables, IDA PMID:22897443

Further genes annotated to more specific terms (2):
- TK1a (Thymidine kinase)
- TK1b (Thymidine kinase)
